Follicular thyroid carcinoma
Homo sapiens, DisGeNET, all sources

UMLS: C0206682
Class: Neoplastic Process

Score 0.3 or more (6):
THRB, NRAS, HRAS, PTEN, KRAS, DIRAS3

Score 0.1 to 0.3 (24):
PRKAR1A, PIK3CA, AKT1, SDHD, MINPP1, BRAF, F9, FOXE1, HABP2, PIK3CB, PIK3CD, PIK3CG, PPARG, TAS2R38, PTCH1, RET, SDHB, SDHC, TP53, PAX8, CCDC6, SEC23B, SRGAP1, KLLN

Score below 0.1, mostly text-mined (263):
TG, TSHR, TERT, LOC110806263, RASSF1, BRCA1, CTNNB1, DPP4, EGF, HIF1A, KDR, LGALS3, NME1, PROX1, SLC5A5, VEGFA, CD274, MIR146B, APC, CLDN7, EGFR, FLT1, H2AX, IDH1, MMP2,
MMP9, PTGS2, SRY, TFF3, NKX2-1, TPT1, YY1, RASAL1, CLDN1, RAPGEF3, SGSM3, TPCN1, MIR146A, MIR199B, MIR21, ACACA, ACTN4, ANPEP, ANXA2, XIAP, APLP2, APP, AQP7, AR, BMAL1,
ATM, BNIP3, BSG, BUB1, BUB1B, CAD, CAV1, CAV2, CCND2, SCARB1, CD44, CD68, CDKN1B, CDKN1C, CDKN2A, CDKN2B, CEACAM5, CGA, CLDN4, CRY2, CCN2, CYP24A1, CYP27B1, ACE, DIO1,
DIO2, DPEP1, DUSP5, E2F1, ERBB2, ERCC1, ESR2, ETS1, ETV6, EVPL, EZH2, FBN1, FGF2, FGFR4, FHIT, FOXO3, FLT3, FOLH1, FOSB, MTOR, GDF10, GJB2, GPC3, GOT2, UTS2R,
GPER1, GTF2H1, HGF, HLA-G, HMBS, NR4A1, HSPA9, HSP90AA1, TNC, ICAM1, IDH2, IGF1R, IGFBP6, IGFBP7, IL1A, IL1B, IL6, CXCL8, CXCR1, IL13RA2, INS, INSL3, IRAK1, ITGA6, ITGAV,
STT3A, BCAM, MKI67, MMP1, MT1G, MT1M, NCAM1, NNMT, NOTCH1, NOTCH3, NTHL1, NTRK1, OGG1, OGN, PA2G4, SERPINE1, PCSK2, ENPP2, ABCB1, PHB1, SERPINB5, PLG, PRKCA, PRKCB, MAPK3,
HTRA1, PSMB6, PTK2, RAP1A, RAP1B, RARA, RRAS, RRM2, S100A10, SCT, CCL15, CXCL12, SLC2A1, SLC2A3, SOD2, SPINT1, SST, STC1, STK11, TAF1, TGFB1, THBS1, TIE1, TNF, TPM3,
VDR, VEGFC, EZR, VIM, ST8SIA4, HMGA2, FZD1, CAVIN2, MADD, TNFSF10, IQGAP1, CDK5R1, FCGBP, PER2, SPHK1, SQSTM1, BUB3, KL, RPH3AL, GDF15, BMS1, TSHZ1, C1D, CIB1, MRPL28,
TXNRD2, ST6GALNAC2, PDPN, POSTN, SPINT2, KHDRBS1, PTGES3, HCP5, SUB1, RAB40B, TMED10, OGFR, RAPGEF4, CORO1A, CHEK2, SMG1, TBC1D9, DICER1, QPRT, NUP62, SOSTDC1, NUPR1, ST6GALNAC4, DLL1, HIPK2,
NXT1, DUOX2, ANGPTL4, DCTN4, ABI3, RAB23, DUOX1, ATF7IP, MIB1, ACE2, LIMD2, COL18A1, RASSF5, MRO, ST6GAL2, HTRA3, PRRT2, NIBAN1, CYP2R1, HT, TICAM1, KLB, ANO5, TMED10P1, IYD,
MIR10B, MIR183, MIR197, MIR19A, MIR221, MIR346, MIR885, MIR4299, HOTAIRM1, H3P9, H3P17, H3P47, H3P10
